Organism: Homo sapiens
Source: Enrichr library Rare Diseases AutoRIF Gene Lists
Set type: genes associated with a disease
Resource: https://amp.pharm.mssm.edu/geneshot/

Genes (134):
- NKX2-5 (NK2 homeobox 5)
- CPM (carboxypeptidase M)
- CHD7 (chromodomain helicase DNA binding protein 7)
- MARS1 (methionyl-tRNA synthetase 1)
- ACR (acrosin)
- SMS (spermine synthase)
- ADA (adenosine deaminase)
- TNF (tumor necrosis factor)
- MAL (mal, T cell differentiation protein (MAL blood group))
- WNT1 (Wnt family member 1)
- RERE (arginine-glutamic acid dipeptide repeats)
- DAO (D-amino acid oxidase)
- ALB (albumin)
- PROK2 (prokineticin 2)
- EFTUD2 (elongation factor Tu GTP binding domain containing 2)
- CACNA1C (calcium voltage-gated channel subunit alpha1 C)
- EPO (erythropoietin)
- POLE (DNA polymerase epsilon, catalytic subunit)
- AMH (anti-Mullerian hormone)
- NSD1 (nuclear receptor binding SET domain protein 1)
- BOK (BCL2 family apoptosis regulator BOK)
- GNRHR (gonadotropin releasing hormone receptor)
- CXCR6 (C-X-C motif chemokine receptor 6)
- WDR11 (WD repeat domain 11)
- SEMA3A (semaphorin 3A)
- TYR (tyrosinase)
- FOXP3 (forkhead box P3)
- GJB2 (gap junction protein beta 2)
- TAT (tyrosine aminotransferase)
- BLM (BLM RecQ like helicase)
- NAV1 (neuron navigator 1)
- FOXE1 (forkhead box E1)
- C3 (complement C3)
- FGFR1 (fibroblast growth factor receptor 1)
- WNK4 (WNK lysine deficient protein kinase 4)
- ERG (ETS transcription factor ERG)
- KCNQ1 (potassium voltage-gated channel subfamily Q member 1)
- ANGPTL4 (angiopoietin like 4)
- SOX2 (SRY-box transcription factor 2)
- TCOF1 (treacle ribosome biogenesis factor 1)
- FAS (Fas cell surface death receptor)
- KISS1R (KISS1 receptor)
- NUCLEOLIN (nucleolin multifunctional protein)
- TEF (TEF transcription factor, PAR bZIP family member)
- SOX4 (SRY-box transcription factor 4)
- VWF (von Willebrand factor)
- PIP (prolactin induced protein)
- ASH2L (ASH2 like, histone lysine methyltransferase complex subunit)
- SCN5A (sodium voltage-gated channel alpha subunit 5)
- CXCR4 (C-X-C motif chemokine receptor 4)
- SOD1 (superoxide dismutase 1)
- SOX10 (SRY-box transcription factor 10)
- RET (ret proto-oncogene)
- AFP (alpha fetoprotein)
- CD40 (CD40 molecule)
- MARCO (macrophage receptor with collagenous structure)
- SRI (sorcin)
- PSD (pleckstrin and Sec7 domain containing)
- CETP (cholesteryl ester transfer protein)
- CA2 (carbonic anhydrase 2)
- PDF (peptide deformylase, mitochondrial)
- CD4 (CD4 molecule)
- CD28 (CD28 molecule)
- CHD8 (chromodomain helicase DNA binding protein 8)
- STS (steroid sulfatase)
- FOXG1 (forkhead box G1)
- NPHS2 (NPHS2 stomatin family member, podocin)
- BMP4 (bone morphogenetic protein 4)
- GPI (glucose-6-phosphate isomerase)
- HP (haptoglobin)
- FBN1 (fibrillin 1)
- CARS1 (cysteinyl-tRNA synthetase 1)
- TAC3 (tachykinin precursor 3)
- OTX2 (orthodenticle homeobox 2)
- ABR (ABR activator of RhoGEF and GTPase)
- AGT (angiotensinogen)
- KMT2D (lysine methyltransferase 2D)
- MEFV (MEFV innate immunity regulator, pyrin)
- CHD2 (chromodomain helicase DNA binding protein 2)
- DPP4 (dipeptidyl peptidase 4)
- POMC (proopiomelanocortin)
- TBX1 (T-box transcription factor 1)
- AIDA (axin interactor, dorsalization associated)
- KCNE1 (potassium voltage-gated channel subfamily E regulatory subunit 1)
- TACR3 (tachykinin receptor 3)
- GLA (galactosidase alpha)
- TWIST1 (twist family bHLH transcription factor 1)
- FGF8 (fibroblast growth factor 8)
- MYO5A (myosin VA)
- GNRH1 (gonadotropin releasing hormone 1)
- IHH (Indian hedgehog signaling molecule)
- PROKR2 (prokineticin receptor 2)
- INA (internexin neuronal intermediate filament protein alpha)
- SEMA3E (semaphorin 3E)
- CD46 (CD46 molecule)
- FMR1 (fragile X messenger ribonucleoprotein 1)
- INS (insulin)
- KCNH6 (potassium voltage-gated channel subfamily H member 6)
- JAG1 (jagged canonical Notch ligand 1)
- ATIC (5-aminoimidazole-4-carboxamide ribonucleotide formyltransferase/IMP cyclohydrolase)
- EP300 (EP300 lysine acetyltransferase)
- STK11 (serine/threonine kinase 11)
- PRKN (parkin RBR E3 ubiquitin protein ligase)
- RARA (retinoic acid receptor alpha)
- C2 (complement C2)
- GBX2 (gastrulation brain homeobox 2)
- GAN (gigaxonin)
- CCR5 (C-C motif chemokine receptor 5)
- PITX2 (paired like homeodomain 2)
- BAD (BCL2 associated agonist of cell death)
- CDH7 (cadherin 7)
- MPO (myeloperoxidase)
- CAD (carbamoyl-phosphate synthetase 2, aspartate transcarbamylase, and dihydroorotase)
- RIDA (reactive intermediate imine deaminase A)
- SARS1 (seryl-tRNA synthetase 1)
- TG (thyroglobulin)
- CD44 (CD44 molecule (IN blood group))
- MYCN (MYCN proto-oncogene, bHLH transcription factor)
- SMARCA4 (SWI/SNF related BAF chromatin remodeling complex subunit ATPase 4)
- SOX11 (SRY-box transcription factor 11)
- CACNB2 (calcium voltage-gated channel auxiliary subunit beta 2)
- TPM3 (tropomyosin 3)
- ACE (angiotensin I converting enzyme)
- KCNH2 (potassium voltage-gated channel subfamily H member 2)
- NSD2 (nuclear receptor binding SET domain protein 2)
- MYC (MYC proto-oncogene, bHLH transcription factor)
- CAPS (calcyphosine)
- CIC (capicua transcriptional repressor)
- GSS (glutathione synthetase)
- NODAL (nodal growth differentiation factor)
- PTPN11 (protein tyrosine phosphatase non-receptor type 11)
- ARC (activity regulated cytoskeleton associated protein)
- GNAS (GNAS complex locus)
- TF (transferrin)

Gene list: CHARGE syndrome
